positive regulation of cytoplasmic translation
Candida parapsilosis CDC317, Gene Ontology annotations

Any process that activates or increases the frequency, rate or extent of cytoplasmic translation.

Identifier: GO:2000767
Parent terms: is a positive regulation of translation; is a regulation of cytoplasmic translation
Regulates: positively regulates cytoplasmic translation
Aspect: biological process
Evidence codes: IEA electronic annotation

Genes annotated directly (1):
- TOR1 (phosphatidylinositol kinase-related protein kinase): acts upstream of or within, IEA
